Organism: Homo sapiens
Source: Harmonizome

EOMES, HNF1B, NANOG, POU5F1, SOX2 (endodermal cell fate specification; The cell fate determination process that results in a cell becoming capable of differentiating autonomously into an endoderm cell in an environment that is neutral with respect to the developmental pathway; upon specification, the cell fate can be reversed. (Gene Ontology, GO_0001714))
PAX8, TSHR (thyroid-stimulating hormone signaling pathway; The series of molecular signals generated as a consequence of thyroid-stimulating hormone (thyrotropin) binding to a cell surface receptor. The pathway proceeds with the receptor transmitting the signal to a heterotrimeric G-protein complex and ends with regulation of a downstream cellular process, e.g. transcription. (Gene Ontology, GO_0038194))
NLRP12, PELI3 (regulation of toll signaling pathway; Any process that modulates the frequency, rate or extent of the Tl signaling pathway. (Gene Ontology, GO_0008592))
MYO5A, PIK3CG, RASGRP1, TCF7L2 (secretory granule localization; Any process in which a secretory granule is transported to, and/or maintained in, a specific location within the cell. (Gene Ontology, GO_0032252))
CMPK2, DTYMK, TBPL1, TYMS (dttp biosynthetic process; The chemical reactions and pathways resulting in the formation of dTTP, deoxyribosylthymine triphosphate. (Gene Ontology, GO_0006235))
AOC1 (cellular response to azide; Any process that results in a change in state or activity of a cell (in terms of movement, secretion, enzyme production, gene expression, etc.) as a result of an azide stimulus. (Gene Ontology, GO_0097185))
AQP1, AQP3, AQP4, HAS2, HYAL2 (renal water absorption; A renal system process in which water is taken up from the collecting ducts and proximal and distal loops of the nephron. In non-mammalian species, absorption may occur in related structures. (Gene Ontology, GO_0070295))
COL1A1, PPARG (cellular response to vitamin e; Any process that results in a change in state or activity of a cell (in terms of movement, secretion, enzyme production, gene expression, etc.) as a result of a vitamin E stimulus. (Gene Ontology, GO_0071306))
CBR3, CYP4F11, CYP4F2 (phylloquinone catabolic process; The chemical reactions and pathways resulting in the breakdown of phylloquinone, vitamin K1, a quinone-derived compound synthesized by green plants. (Gene Ontology, GO_0042376))
CD2, DOCK2, MAL (membrane raft polarization; The clustering and aggregation of membrane rafts at a single cellular pole during activation of particular cell types, such as lymphocytes. (Gene Ontology, GO_0001766))
MIF, PLA2G10, PLA2G6, PLA2R1 (positive regulation of arachidonic acid secretion; Any process that increases the rate, frequency, or extent of arachidonic acid secretion, the controlled release of arachidonic acid from a cell or a tissue. (Gene Ontology, GO_0090238))
S100A8, S100A9 (neutrophil aggregation; The adhesion of one neutrophil to one or more other neutrophils via adhesion molecules. (Gene Ontology, GO_0070488))
GSN, PIAS4, SERPINB13, SFRP4 (regulation of keratinocyte apoptotic process; Any process that modulates the frequency, rate or extent of keratinocyte apoptotic process. (Gene Ontology, GO_1902172))
F2RL1, FOXP1 (chemokine secretion; The regulated release of chemokines from a cell. (Gene Ontology, GO_0090195))
CCL3, VAMP2, VAMP7, VAMP8 (eosinophil activation; The change in morphology and behavior of a eosinophil resulting from exposure to a cytokine, chemokine, cellular ligand, or soluble factor. (Gene Ontology, GO_0043307))
SLC52A1, SLC52A2, SLC52A3 (riboflavin transport; The directed movement of riboflavin into, out of or within a cell, or between cells, by means of some agent such as a transporter or pore. Riboflavin (vitamin B2) is a water-soluble B-complex vitamin, converted in the cell to FMN and FAD, cofactors required for the function of flavoproteins. (Gene Ontology, GO_0032218))
ASCL1 (noradrenergic neuron fate commitment; The process in which the developmental fate of a cell becomes restricted such that it will develop into a noradrenergic neuron. (Gene Ontology, GO_0003359))
PLAC1 (spongiotrophoblast layer developmental growth; The increase in size or mass of the spongiotrophoblast layer of the placenta where the increase in size or mass contributes to the progression of that layer over time from its formation to its mature state. (Gene Ontology, GO_0090214))
GPLD1, SERPINA1 (response to triglyceride; Any process that results in a change in state or activity of a cell or an organism (in terms of movement, secretion, enzyme production, gene expression, etc.) as a result of a triglyceride stimulus. (Gene Ontology, GO_0034014))
CKM (phosphocreatine biosynthetic process; The chemical reactions and pathways resulting in the formation of phosphocreatine, a phosphagen of creatine which is synthesized and broken down by creatine phosphokinase. (Gene Ontology, GO_0046314))
ABCG1, GUK1, VLDLR (glycoprotein transport; The directed movement of a glycoprotein, any protein that contains covalently bound glycose (i.e. monosaccharide) residues, into, out of or within a cell, or between cells, by means of some agent such as a transporter or pore. (Gene Ontology, GO_0034436))
FOXA2, LHX1 (ectoderm formation; The formation of ectoderm during gastrulation. (Gene Ontology, GO_0001705))
GATA1, RBFOX2, SENP1, ZFPM1 (regulation of definitive erythrocyte differentiation; Any process that modulates the rate, frequency, or extent of definitive erythrocyte differentiation. Definitive erythrocyte differentiation occurs as part of the process of definitive hemopoiesis. (Gene Ontology, GO_0010724))
MVB12A, MVB12B (virus maturation; The refolding and structural rearrangements of virion parts to transition from the intermediate virion to the more mature virion. Maturation usually involves proteolysis events and changes in the folding of the virion proteins. Can occur inside the host cell or after release. (Gene Ontology, GO_0019075))
CTNNB1, NF2 (schwann cell proliferation; The multiplication or reproduction of Schwann cells, resulting in the expansion of their population. Schwann cells are a type of glial cell in the peripheral nervous system. (Gene Ontology, GO_0014010))
PPARGC1A (response to nitrite; Any process that results in a change in state or activity of a cell or an organism (in terms of movement, secretion, enzyme production, gene expression, etc.) as a result of a nitrate stimulus. (Gene Ontology, GO_0080033))
UCK2 (cmp salvage; Any process that generates CMP, cytidine monophosphate, from derivatives of it without de novo synthesis. (Gene Ontology, GO_0006238))
APOE (positive regulation of dendritic spine maintenance; Any process that activates or increases the frequency, rate or extent of dendritic spine maintenance. (Gene Ontology, GO_1902952))
XRCC5, XRCC6 (cellular hyperosmotic salinity response; Any process that results in a change in state or activity of a cell (in terms of movement, secretion, enzyme production, gene expression, etc.) as a result of detection of, or exposure to, an increase in the concentration of salt (particularly but not exclusively sodium and chloride ions) in the environment. (Gene Ontology, GO_0071475))
AGXT, CDO1 (cysteine catabolic process; The chemical reactions and pathways resulting in the breakdown of cysteine, 2-amino-3-mercaptopropanoic acid. (Gene Ontology, GO_0009093))

Collection: GO Biological Process Annotations 2015
